Curated Gene Ontology annotations of one organism
Evidence codes: EXP inferred from experiment; IDA direct assay; IMP mutant phenotype; IPI physical interaction

adhesion of symbiont spore to host (biological process, GO:0075004)
- SWP7 (Spore wall protein 7): involved in, IDA PMID:25605761; involved in, IMP PMID:25605761

cytoplasm (cellular component, GO:0005737)
- SWP9 (Spore wall protein 9): located in, IDA PMID:25605761
- SWP7: located in, IDA PMID:25605761

polar tube (cellular component, GO:0044099)
- SWP9: located in, IDA PMID:25605761
- SWP7: part of, IDA PMID:25605761; located in, IDA PMID:25605761

spore wall (cellular component, GO:0031160)
- SWP9: located in, IDA PMID:25605761; located in, EXP PMID:18563739
- SWP7: part of, IDA PMID:25605761; located in, IDA PMID:25605761

protein binding (molecular function, GO:0005515)
- SWP9: enables, IPI with UniProtKB:B3STP1 PMID:25605761
- SWP7: enables, IPI with UniProtKB:R0MLT0 PMID:25605761

Organism: Nosema bombycis CQ1
